Disease: optic atrophy 7
Species: Drosophila melanogaster
Database: Alliance of Genome Resources disease annotations
Description: An optic atrophy characterized by juvenile onset, severe bilateral deficiency in visual acuity, optic disc pallor, and central scotoma that has material basis in homozygous or compound heterozygous mutation in the TMEM126A gene on chromosome 11q14.1.
Identifier: DOID:0111437
Synonyms: AUTOSOMAL RECESSIVE OPTIC ATROPHY, OPA7 TYPE; OPA7; optic atrophy 7 with or without auditory neuropathy; TMEM126A-RELATED DISORDERS
Parent terms: is a autosomal recessive disease; is a Hereditary Optic Atrophies
Evidence codes: IEA electronic annotation

Associated genes (1):
- CG13392 (uncharacterized protein): implicated via orthology, IEA based on TMEM126A (Hsa)
